microRNA set: CRHR1
Species: Homo sapiens
Database: miEAA, NPInter mature

microRNAs (8):
- hsa-miR-135b-5p
- hsa-miR-15b-5p
- hsa-miR-16-1-3p
- hsa-miR-195-3p
- hsa-miR-196b-3p
- hsa-miR-424-5p
- hsa-miR-497-3p
- hsa-miR-503-3p
